# AC007796.1

Organism: Homo sapiens
Source: miEAA, NPInter precursor

microRNAs (2):
hsa-mir-222, hsa-mir-98
